# Bone marrow_CT2_CD14 monocyte

Organism: Homo sapiens
Source: Harmonizome dataset HuBMAP ASCT+B Augmented with RNA-seq Coexpression
Set type: cell type
Association: gene-cell type associations from curated genetic association studies
Measurement: association by various assays and literature curation

Genes (11):
- FCGR3B (Fc gamma receptor IIIb)
- CD14 (CD14 molecule)
- CST3 (cystatin C)
- VCAN (versican)
- S100A9 (S100 calcium binding protein A9)
- CX3CR1 (C-X3-C motif chemokine receptor 1)
- CXCR4 (C-X-C motif chemokine receptor 4)
- S100A8 (S100 calcium binding protein A8)
- NCAM1 (neural cell adhesion molecule 1)
- FCN1 (ficolin 1)
- CD19 (CD19 molecule)
